Organism: Drosophila melanogaster
Source: Gene Ontology annotations
Aspect: biological process
Evidence codes: IBA biological aspect of ancestor

Genes annotated directly (2):
- CG6567 (uncharacterized protein): involved in, IBA
- Apt1 (Acyl-protein thioesterase 1): involved in, IBA

GO term: negative regulation of Golgi to plasma membrane protein transport
Any process that stops, prevents, or reduces the frequency, rate or extent of the transport of proteins from the Golgi to the plasma membrane.
Identifier: GO:0042997
Synonyms: down regulation of Golgi to plasma membrane protein transport; down-regulation of Golgi to plasma membrane protein transport; downregulation of Golgi to plasma membrane protein transport
Parent terms: is a regulation of Golgi to plasma membrane protein transport; is a negative regulation of protein transport; is a negative regulation of protein localization to plasma membrane
Regulates: negatively regulates Golgi to plasma membrane protein transport
